Organism: Homo sapiens
Source: GenCC gene-disease validity submissions

Genes (1):
- RFC1 (replication factor C subunit 1): definitive (autosomal recessive, ClinGen) PMID:11266438 PMID:30926972; strong (autosomal recessive, Labcorp Genetics (formerly Invitae)) PMID:32040566 PMID:36289003; supportive (autosomal recessive, Orphanet) PMID:30926972; strong (autosomal recessive, PanelApp Australia) PMID:30926972 PMID:33103729

Disease: cerebellar ataxia with neuropathy and bilateral vestibular areflexia syndrome
Identifier: MONDO:0044720
